Organism: Homo sapiens
Source: DoRothEA, low-confidence levels D and E
Confidence scale: A (highest, curated) to E (lowest, predicted from motifs or co-expression)

Confidence E, positive mode of regulation (39):
ZNF16, ZNF550, ZNF776, ZSCAN12, ZNF222, ZNF773, ZNF398, ZNF426, TOPORS, ZNF134, ZNF264, ZNF585A, ZNF677, ZNF585B, ZNF790, ZNF227, ZNF547, ZNF766, ZBED8L, ZNF568, ZNF551, ZNF549, KLHL9, ZNF436, POLH,
ZNF260, MGA, ZNF845, ZNF14, PCDHB5, ZNF772, ZNF17, ZNF304, ATXN7L3B, MSL2, ZNF416, CSTF1, ZNF200, AMER1

Transcription factor: ZNF543 (zinc finger protein 543)
